Organism: Mus musculus
Source: miEAA, NPInter mature

microRNAs (20):
mmu-miR-124-3p, mmu-miR-128-3p, mmu-miR-1958, mmu-miR-223-3p, mmu-miR-30a-3p, mmu-miR-30b-3p, mmu-miR-30c-2-3p, mmu-miR-30d-5p, mmu-miR-30e-3p, mmu-miR-382-3p, mmu-miR-384-3p, mmu-miR-5624-3p, mmu-miR-592-5p, mmu-miR-599, mmu-miR-6540-5p, mmu-miR-669a-5p, mmu-miR-669l-5p, mmu-miR-669o-5p, mmu-miR-677-5p, mmu-miR-873a-5p

microRNA set: Zcchc14
